# hsa circRNA 0007874/hsa circRNA 104135

Organism: Homo sapiens
Source: miEAA, NPInter mature

microRNAs (1):
- hsa-miR-221-3p
